Organism: Homo sapiens
Source: CellMarker 2.0
Tissue: Pancreas
Condition: normal

Marker genes (1):
- KIT (KIT proto-oncogene, receptor tyrosine kinase): experiment (PMID 34702715)

Cell type: Mast cell, Pancreas
Cell Ontology: CL:0000097
Papers: Single-cell sequencing unveils distinct immune microenvironments with CCR6-CCL20 crosstalk in human chronic pancreatitis. Gut 2021 (PMID 34702715)
